Organism: Homo sapiens
Source: ChEA3 tissue library, cervix
Content: genes co-expressed with the factor in samples of this tissue

Co-expressed genes (300):
ZNF724 CNOT6L AKT3 TRIQK APBA2 INIP ZNF528 MACC1 SPATS2L PAK3 ZDHHC20 CCBE1 NLRP2 STARD10 UBE2V1 ZNF253 ZNF43 POPDC1 SIRPA ZNF141 RASSF6 FLI1 C6orf141 SP140L ZNF91
SEPTIN7 SKAP2 ZNF790 BLOC1S2 PDCL UBXN2A RAB21 SNAPC1 ELF1 SNAP29 CYP4V2 RP11-382A20.3 ZNF829 TMEM108 WDR17 ZNF418 ZNF461 PRND ZNF429 CFAP20DC ZNF595 FEZ1 AC024592.12 XRN2 NTNG1
ZNF567 SPACA9 PIWIL2 IPO5P1 ZNF271P HDAC9 LRP12 PIK3R1 ZNF329 PYCARD IFT57 SENP7 RPL21 CFAP251 BCAS1 FAM153CP UBE2N ECHDC1 VPS4B HMGB1 SYPL1 CFAP300 RAMAC FAM177A1 PBX3
APPBP2 RHBDL2 STEAP2 NRIP3 ARPC2 TRIM69 IKZF3 CYRIB ZNF22 ATP6V0D2 OCLN STX12 SYP ARL3 TAF3 PRKAG2 ZNF737 TPRKB STAM2 C3orf38 RAB22A NDUFA5 ZNF20 CES4A GTPBP10
ZNF273 STARD3NL SEC22A SUMO2 STK17B ZHX2 ZFR2 RPL17 SORL1 MYB RP11-586D19.1 SEC62 SPOCD1 TMEM130 DSE SELENOT SQOR TMEM154 CRCP CIRSR TRAPPC4 AC009237.8 RPS6P20 GMFB PRXL2C
AMPH CHMP2B TSPAN5 ZFP28 TBC1D27P FER1L4 GPR27 SLIRP-OT1 TTPAL MTMR6 SLC44A1 AMZ2 DNAL1 SUMO1 ZNF880 ZNF677 ZNF583 ADGRF1 CTSH MYL6 ZNF432 B3GNT5 LILRA6 SNRPB2 RALA
PREX2 SCIMP GNA13 TXNL1 MRPS33 SNX6 SVOP LIMS1 FABP5 CHURC1 RSPH3 RAB2A ZNF438 SENP2 CNTN1 TCEAL3 LAMP2 SYK DOCK8-AS1 SLC8A1 FYB1 COMMD8 RALB SELENOW TOR1AIP1
HS3ST1 ZNF835 DENND2C PTGIS HMGN2P46 THAP9 LGALS8 MB21D2 ZNF71 ADRA1A ZNF345 CCDC186 GSDMC RBIS RGS12 ZC3H13 ANXA1 ZNF551 ST3GAL6 CLDND1 ST6GAL2 DTWD2 ABI1 ARHGAP18 ADCY1
NRG1 DBR1 SCLT1 DEPDC4 AGXT RCAN3 KRTCAP3 MTSS1 FCF1 GINM1 TMCC3 FNIP2 SNN FAR2 ARPC5 SH3BGRL3 DUSP10 GPRIN3 DDX25 INMT ATP6V1D ROCK1 PLEKHO1 TDP2 STK4
CDC42 CINP DNAJB6 MOB1A CD8A RP3-499B10.3 NSG1 BTBD7 ITIH5 ZNF518B BCAP29 ARPC3 LYRM1 CIART TMA16 ZNF99 GABARAPL2 MYL12B SP100 ZNF439 GEMIN6 BACH2 MAPK1IP1L NIPSNAP3A EIF5A2
MREG ZNF487 SLCO5A1 ANXA4 SLC6A11 ACTR3 SHH RPF2 IL1RAP RP5-1000K24.2 RWDD1 MAP9 PDCD10 ST8SIA4 CAPZA2 HMGN2P3 SCOC EVI5 SCFD1 ZNF430 DZANK1 CEP15 DDX6 SLC15A2 MYL10
MYO1F KIAA0513 ZNF486 YPEL5 ARL4C GNG10 KCNJ15 POLD4 SLC67A2 ZNF542P FUT8 KCNG4 NCALD GALNT4 TRIP4 ZNF846 CCL5 LY6G5C ZCCHC10 M1AP SPPL2A CORO2A MYD88 ZNF83 ZNF875

Transcription factor: ZFP30 (ZFP30 zinc finger protein)
